microRNA set: UAACAUU
Species: Homo sapiens
Database: miEAA, miRBase Seed family mature

microRNAs (1):
hsa-miR-3143
